# PLACK syndrome

Organism: Homo sapiens
Source: Alliance of Genome Resources disease annotations
Evidence codes: IAGP association of genotype and phenotype

An skin disease characterized by peeling skin in association with leukonychia, acral punctate keratoses, cheilitis, and knuckle pads that has material basis in homozygous mutation in the CAST gene on chromosome 5q15.

Associated genes (1):
- CAST (calpastatin): implicated, IAGP

Identifier: DOID:0070526
Synonyms: CAST-RELATED CONDITION; PEELING SKIN-LEUKONUCHIA-ACRAL PUNCTATE KERATOSES-CHEILITIS-KNUCKLE PADS SYNDROME; peeling skin with leukonychia, acral punctate keratoses, cheilitis, and knuckle pads; PLACK
Parent terms: is a peeling skin syndrome; is a keratosis; is a cheilitis; is a Leukonychia Totalis
